Set: clomiphene CTD 00005686
Species: Homo sapiens
Database: Enrichr library DSigDB
Set type: genes related to a drug: targets, kinase assay hits, perturbation signatures and literature links
Resource: http://tanlab.ucdenver.edu/DSigDB/DSigDBv1.0/

Genes (26):
APAF1, ATXN2, CYP19A1, DKK1, ESR1, ESR2, F5, FSHB, GLP1R, GNRH1, ITGB3, KCNQ1, KDM4A, LHB, LIF, MAP4K2, MDM2, MDM4, MLLT3, PGR, PPARD, PRKCE, PRL, TDP1, TRHR,
UBE2N
